detection of virus
Arabidopsis thaliana, Gene Ontology annotations

The series of events in which a stimulus from a virus is received and converted into a molecular signal.

Identifier: GO:0009597
Parent terms: is a response to virus
Aspect: biological process
Evidence codes: IDA direct assay

Genes annotated directly (1):
- SYP23 (syntaxin of plants 23): acts upstream of or within, IDA PMID:32560905
